microRNA set: MIR17HG
Species: Homo sapiens
Database: miEAA, miRTarBase mature

microRNAs (1):
- hsa-miR-375-3p
